Organism: Rattus norvegicus
Source: miEAA, GO Annotations indirect mature

microRNAs (1):
rno-miR-29b-3p

microRNA set: collagen trimer (GO:0005581)
